HS739T
Homo sapiens, Harmonizome dataset CCLE Cell Line Gene Expression Profiles

Set type: cell line
Association: gene-cell line associations by differential expression of gene across cell lines
Measurement: gene expression by microarray

High expression (181):
NAALADL1, HOXC8, FAP, ADAM33, SULF1, SH3PXD2A, KCNAB1, SSTR1, KRTAP4-12, MYH1, MXRA5, CHRM2, KIF26B, CEMIP, IGFBP5, TOM1, MYH2, AZGP1P1, GOPC, ITGA11, SAMD3, EFEMP2, SLC25A31, PDLIM2, CCDC80,
SHC3, BDNF-AS, FBN1, OR1D2, KCTD20, RCN3, TMEM47, ATP1B4, LOC100506858, IGIP, LOX, COL1A1, GSC2, CARMN, GALNT15, COL10A1, ATP10D, OSR1, CALHM5, CLDN11, COL1A2, ADGRA2, DCBLD1, ARMC9, PKD1L1-AS1,
GLT8D2, GALNT5, DSEL, LINC00299, TNFSF4, LAYN, HTR1F, TBX5, ISLR, PODNL1, EVA1B, MGARP, GREM1, ANGPT1, CNN1, THBS2, TAGLN, CNTN3, P4HA3, TPM2, PPP1R3C, LAMA4, PLN, COX7A1, RNF146,
CPXM2, ACTA2, CDH11, LOXL2, CDKN2B, ITGBL1, MXRA8, IRAG1, ST6GALNAC5, ADAMTSL1, LACC1, EOGT, SYNPO2L, ALDH1L2, PXT1, COL8A2, ALPK2, ASPN, BMPER, LRRN4CL, COL12A1, TNS1, OXTR, GSC, KIRREL3,
ZBTB47, ANO10, C17orf78, INTU, SYNPO2, SYNE1, FN1, HOXA6, SCARF2, GRAMD2B, NXPH3, PLXDC2, KRT33B, RABGEF1, PGRMC2, FGF2, HAPLN1, PGM3, LOC100507165, FLRT2, SLC39A13, GPR176, COPZ2, COL5A2, MARCKS,
FAM169BP, VCAN, HSPB6, HSPG2, SGCD, FAM114A1, MMP19, FNDC1, THBS1, PLA2G4C, KRTAP2-2, SYNC, NTF3, POSTN, RECK, LUM, PARVA, MRAS, CDK15, MFAP2, BEST2, KRTAP1-1, LOC100506834, VAT1L, LOC145845,
SERF2, ZNF471, DDR2, KRT34, SEC31A, HTR2A, COL3A1, SIDT2, ADH5, CCDC158, LRP1, BPIFB4, SOCS5, DAB2, TSC22D1-AS1, PRKD1, LMOD1, WHR1, C11orf87, MIR22HG, LOC339568, TNFRSF10D, INHBA, OSBPL8, SMPD1,
SPARC, DORIP1, SMIM43, C5orf46, GSTM5, PCDH10

Low expression (236):
ZNF385C, PROX2, VWA5B2, DPPA5, HASPIN, TUT1, SLC1A6, TSPEAR, PPP1R1A, HRH2, PROM1, IGSF22, WBP11, PRIMA1, SLC12A5, DNAAF6, SPTBN2, LOC285768, OPRD1, NKAIN3, LHX6, NEMP1, ATL2, B3GNT4, HYDIN,
FREY1, MRPL3, CYB5R5, RBM12B, CXCL11, TONSL, GPRC6A, SPINDOC, DTNB, FLNB-AS1, GPR32, FOXK2, PPM1G, PAXBP1-AS1, TBC1D8, TMEM74, FZD5, SLC25A19, LMTK3, DRC3, ADAMTSL2, NLRC3, CIAO2A, FOXR1, MTBP,
HUS1B, ATP2B3, XRCC3, ZBTB46, NDC1, MYF5, LY6G6E, ALOX12B, VGLL1, FANCC, GUCA2B, NOXRED1, PRDM15, CTCF, STRBP, LOC145837, SMG5, POLD1, ABCB11, RBP4, RNF44, PARP1, CDX2, C12orf76, LOC100506071,
HPCAL4, KIF4A, H4C4, PCARE, SELENOI, MTA2, E2F1, NELFA, RFWD3, TYW1, OSTCP1, C4orf36, PARD6B, TTI1, DDX11, ADRA1B, PKMYT1, TMEM97, YTHDF1, RUNDC3A, PPP1R15B, PPAT, CCDC138, H2BC6, DOC2A,
LCP1, ZBTB6, LBR, EPCIP-AS1, HDGF, IREB2, POLR2D, LOC401324, SF1, LIN9, C20orf181, RAB39A, PGAM5, UPB1, LINC00309, TCOF1, CNOT11, NUP205, BUB1B, ALG10, MPP7, CCDC137, RNPS1, CCR8, CYP4A11,
H2AC17, HDHD5-AS1, DEPDC1B, CACNA1G, AUNIP, TIMM8A, SFXN1, ZNF32-AS3, PHOSPHO2, CHRNB3, TMPO, CDCA5, LMNB1, CSRP3, POU4F3, RASL10A, FIGNL1, CPSF7, TESK2, TMEM51-AS1, ATP13A5, LOC100506125, DDX55, KLHL8, IGSF11,
DPH3P1, DBF4, HMMR, CDT1, MANEAL, PRELID3B, RPA2, CNOT6, CDC6, CDC25C, POLE, CALML6, PPTC7, NCOA5, TMEM170A, GPR19, RBBP5, CHRNA5, NUSAP1, OR1J2, PPP6R3, C16orf46, CDK1, RMND5A, USP37,
LCN2, PGBD2, MIDEAS, THEM6, RALYL, NABP2, RBM15, LOC100128176, SERBP1, TMX1, VGLL2, SSH2, OIP5, CDC25A, TMEM209, BLM, PDCD2L, AURKA, SLC45A4, SPI1, SFPQ, IQCB1, TMEM207, C11orf42, TIGIT,
NEK2, UMPS, TTC32, CIPC, NUP155, DMRTC2, TCAP, ZNRF2, RTN4RL2, MEPCE, POF1B, TPD52, PROX1-AS1, ASF1B, NCAPH, RMI1, FBXO45, TMEM38B, FOXRED1, NTRK2, GPR143, ZNF124, SLC35D3, ESPL1, SYNGR2,
KIF14, CDC7, LOC100505774, DCAF4L1, BSN-DT, DCT, SP3, SASS6, PTGES3, CEP72, BTK
